Organism: Homo sapiens
Source: Enrichr library Rummagene signatures
Set type: gene sets mined from supplementary tables of open-access papers
Resource: https://rummagene.com/

Labelled down (96):
- ACAT2 (acetyl-CoA acetyltransferase 2)
- ACHE (acetylcholinesterase (Yt blood group))
- ACOT12 (acyl-CoA thioesterase 12)
- AGXT2 (alanine--glyoxylate aminotransferase 2)
- B4GALNT4 (beta-1,4-N-acetyl-galactosaminyltransferase 4)
- CACNA1B (calcium voltage-gated channel subunit alpha1 B)
- CALB1 (calbindin 1)
- CAMTA1 (calmodulin binding transcription activator 1)
- CAPN12 (calpain 12)
- CD37 (CD37 molecule)
- CDH15 (cadherin 15)
- CFLAR (CASP8 and FADD like apoptosis regulator)
- CGNL1 (cingulin like 1)
- CNMD (chondromodulin)
- CRTC2 (CREB regulated transcription coactivator 2)
- CSTA (cystatin A)
- CTIF (cap binding complex dependent translation initiation factor)
- CTXN3 (cortexin 3)
- CUL1 (cullin 1)
- EMP2 (epithelial membrane protein 2)
- EYA4 (EYA transcriptional coactivator and phosphatase 4)
- FRAS1 (Fraser extracellular matrix complex subunit 1)
- GABRA5 (gamma-aminobutyric acid type A receptor subunit alpha5)
- GAL3ST1 (galactose-3-O-sulfotransferase 1)
- GALNT10 (polypeptide N-acetylgalactosaminyltransferase 10)
- GARIN3 (golgi associated RAB2 interactor family member 3)
- GNG10 (G protein subunit gamma 10)
- GRB14 (growth factor receptor bound protein 14)
- GRIK3 (glutamate ionotropic receptor kainate type subunit 3)
- GRK3 (G protein-coupled receptor kinase 3)
- GSPT2 (G1 to S phase transition 2)
- GTPBP8 (GTP binding protein 8)
- GUCY1A2 (guanylate cyclase 1 soluble subunit alpha 2)
- HABP4 (hyaluronan binding protein 4)
- HSPA4L (heat shock protein family A (Hsp70) member 4 like)
- HTR6 (5-hydroxytryptamine receptor 6)
- IL16 (interleukin 16)
- ILF3 (interleukin enhancer binding factor 3)
- JAG1 (jagged canonical Notch ligand 1)
- KAT5 (lysine acetyltransferase 5)
- KIAA0930 (KIAA0930)
- KRT1 (keratin 1)
- LMO1 (LIM domain only 1)
- LPCAT4 (lysophosphatidylcholine acyltransferase 4)
- LYSMD2 (LysM domain containing 2)
- MARCHF10 (membrane associated ring-CH-type finger 10)
- MOB3A (MOB kinase activator 3A)
- MPPED1 (metallophosphoesterase domain containing 1)
- MRC2 (mannose receptor C-type 2)
- MRM1 (mitochondrial rRNA methyltransferase 1)
- MTCL1 (microtubule crosslinking factor 1)
- MUS81 (MUS81 structure-specific endonuclease subunit)
- NELFB (negative elongation factor complex member B)
- NFATC4 (nuclear factor of activated T cells 4)
- NPTXR (neuronal pentraxin receptor)
- OGFOD2 (2-oxoglutarate and iron dependent oxygenase domain containing 2)
- P3H3 (prolyl 3-hydroxylase 3)
- PCYOX1 (prenylcysteine oxidase 1)
- PDE3A (phosphodiesterase 3A)
- PDHA2 (pyruvate dehydrogenase E1 subunit alpha 2)
- PIM1 (Pim-1 proto-oncogene, serine/threonine kinase)
- PLXDC1 (plexin domain containing 1)
- PRICKLE2 (prickle planar cell polarity protein 2)
- PRPF3 (pre-mRNA processing factor 3)
- PRR36 (proline rich 36)
- PSD2 (pleckstrin and Sec7 domain containing 2)
- RALY (RALY heterogeneous nuclear ribonucleoprotein)
- RASIP1 (Ras interacting protein 1)
- RBPMS (RNA binding protein, mRNA processing factor)
- RRP8 (ribosomal RNA processing 8)
- RUNX3 (RUNX family transcription factor 3)
- S1PR3 (sphingosine-1-phosphate receptor 3)
- SEPTIN12 (septin 12)
- SHISA7 (shisa family member 7)
- SLC13A4 (solute carrier family 13 member 4)
- SLC23A2 (solute carrier family 23 member 2)
- SNCB (synuclein beta)
- SP4 (Sp4 transcription factor)
- SRF (serum response factor)
- SSBP2 (single stranded DNA binding protein 2)
- ST3GAL4 (ST3 beta-galactoside alpha-2,3-sialyltransferase 4)
- STARD8 (StAR related lipid transfer domain containing 8)
- STRN4 (striatin 4)
- TLR4 (toll like receptor 4)
- TMEM134 (transmembrane protein 134)
- TMEM38A (transmembrane protein 38A)
- TMEM59L (transmembrane protein 59 like)
- TNFAIP2 (TNF alpha induced protein 2)
- TPCN1 (two pore segment channel 1)
- TPRN (taperin)
- TRNP1 (TMF1 regulated nuclear protein 1)
- UCP3 (uncoupling protein 3)
- WARS2 (tryptophanyl tRNA synthetase 2, mitochondrial)
- WDR44 (WD repeat domain 44)
- YY1 (YY1 transcription factor)
- ZNF536 (zinc finger protein 536)

Set: PMC8335898-12864 2021 7904 MOESM12 ESM.xlsx-down Fts2 Vs Fs2-Unnamed 7
Study: PMC8335898
